# LNX2

Organism: Homo sapiens
Source: miEAA, miRTarBase mature

microRNAs (23):
hsa-miR-1233-5p, hsa-miR-124-3p, hsa-miR-155-5p, hsa-miR-30c-1-3p, hsa-miR-30c-2-3p, hsa-miR-3143, hsa-miR-3929, hsa-miR-4478, hsa-miR-485-5p, hsa-miR-543, hsa-miR-6134, hsa-miR-665, hsa-miR-6731-5p, hsa-miR-6746-5p, hsa-miR-6771-5p, hsa-miR-6778-5p, hsa-miR-6788-5p, hsa-miR-6878-5p, hsa-miR-6884-5p, hsa-miR-7160-5p, hsa-miR-7162-3p, hsa-miR-7854-3p, hsa-miR-8085
